Organism: Sus scrofa
Source: Gene Ontology annotations
Aspect: molecular function
Evidence codes: IBA biological aspect of ancestor; IEA electronic annotation; ISS sequence or structural similarity

Genes annotated directly (1):
- PTGR1 (prostaglandin reductase 1): enables, IBA; IEA; ISS

GO term: 2-alkenal reductase (NADPH) activity
Catalysis of the reaction: n-alkanal + NADP+ = alk-2-enal + NADPH + H+.
Identifier: GO:0035798
Synonyms: NADPH:2-alkenal alpha,beta-hydrogenase activity
Parent terms: is a 2-alkenal reductase [NAD(P)H] activity
